GO term: negative regulation of melanin biosynthetic process
Species: Mus musculus
Database: Gene Ontology annotations
Description: Any process that stops, prevents, or reduces the frequency, rate or extent of the chemical reactions and pathways resulting in the formation of melanin.
Identifier: GO:0048022
Synonyms: down regulation of melanin biosynthetic process; down-regulation of melanin biosynthetic process; downregulation of melanin biosynthetic process; negative regulation of melanin anabolism; negative regulation of melanin biosynthesis; negative regulation of melanin formation
Parent terms: is a regulation of melanin biosynthetic process; is a negative regulation of secondary metabolite biosynthetic process
Regulates: negatively regulates melanin biosynthetic process
Aspect: biological process
Evidence codes: IDA direct assay; IEA electronic annotation; IMP mutant phenotype; ISO sequence orthology; ISS sequence or structural similarity

Genes annotated directly (6):
- Wnt5a (WNT family member 5A): involved in, IDA PMID:23569434
- Slc24a5 (solute carrier family 24, member 5): acts upstream of or within, IMP (negatively regulates melanin biosynthetic process) PMID:18166528
- Opn3 (opsin 3): involved in, ISS; IEA; ISO
- Mfsd12 (major facilitator superfamily domain containing 12): involved in, IMP PMID:29025994
- Rapgef2 (Rap guanine nucleotide exchange factor (GEF) 2): involved in, IMP PMID:16272156
- a (nonagouti): involved in, IEA; ISO
